embryonic skeletal joint development
Sus scrofa, Gene Ontology annotations

The process, occurring during the embryonic phase, whose specific outcome is the progression of the skeletal joints over time, from formation to mature structure.

Identifier: GO:0072498
Parent terms: is a embryonic skeletal system development
Child terms with annotated genes: embryonic skeletal joint morphogenesis (5)
Aspect: biological process
Evidence codes: IEA electronic annotation

Genes annotated directly (1):
- OSR1 (odd-skipped related transcription factor 1): involved in, IEA

Further genes annotated to more specific terms (4):
- HOXD11 (homeobox D11)
- HOXA11 (homeobox A11)
- CTNNB1 (catenin beta 1)
- HOXC11 (homeobox C11)
